Organism: Caenorhabditis elegans
Source: WormEnrichr library GO Biological Process 2018
Set type: genes annotated to a Gene Ontology biological process

Genes (25):
- algn-11 (GDP-Man:Man(3)GlcNAc(2)-PP-Dol alpha-1,2-mannosyltransferase)
- algn-12 (Dol-P-Man:Man(7)GlcNAc(2)-PP-Dol alpha-1,6-mannosyltransferase)
- algn-5 (Dolichyl-phosphate beta-glucosyltransferase;dolichyl-phosphate beta-glucosyltransferase)
- algn-6 (putative dolichyl pyrophosphate Man9GlcNAc2 alpha-1,3-glucosyltransferase)
- algn-7 (UDP-N-acetylglucosamine--dolichyl-phosphate N-acetylglucosaminephosphotransferase)
- algn-8 (Dolichyl pyrophosphate Glc1Man9GlcNAc2 alpha-1,3-glucosyltransferase)
- B0024.15 (Hexosyltransferase)
- B0024.3 (CX domain-containing protein)
- dad-1 (Dolichyl-diphosphooligosaccharide--protein glycosyltransferase subunit dad-1)
- F52B11.2 (putative phosphomannomutase)
- fut-8 (Alpha-(1,6)-fucosyltransferase)
- gly-12 (Alpha-1,3-mannosyl-glycoprotein 2-beta-N-acetylglucosaminyltransferase)
- gly-13 (Putative alpha-1,3-mannosyl-glycoprotein 2-beta-N-acetylglucosaminyltransferase)
- gly-14 (Alpha-1,3-mannosyl-glycoprotein 2-beta-N-acetylglucosaminyltransferase)
- gly-2 (Alpha-1,6-mannosylglycoprotein 6-beta-N-acetylglucosaminyltransferase)
- gly-20 (Alpha-1,6-mannosyl-glycoprotein 2-beta-N-acetylglucosaminyltransferase)
- mogs-1 (Mannosyl-oligosaccharide glucosidase)
- ostb-1 (Dolichyl-diphosphooligosaccharide--protein glycosyltransferase 48 kDa subunit)
- ostd-1 (Dolichyl-diphosphooligosaccharide--protein glycosyltransferase subunit 2)
- R03E9.2 (Glycosyl hydrolase family 63 C-terminal domain-containing protein)
- ribo-1 (Dolichyl-diphosphooligosaccharide--protein glycosyltransferase subunit 1)
- stt-3 (Dolichyl-diphosphooligosaccharide--protein glycosyltransferase subunit stt-3)
- uggt-1 (UDP-Glucose Glycoprotein glucosylTransferase)
- uggt-2 (UDP-glucose:Glycoprotein Glucosyltransferase)
- ZK686.3 (putative dolichyl-diphosphooligosaccharide--protein glycosyltransferase subunit 3)

Set: protein N-linked glycosylation (GO:0006487)
